GOBP_REGULATION_OF_NEUTROPHIL_CHEMOTAXIS
Mus musculus, MSigDB 2026.2.Mm, GO biological process

regulation of neutrophil chemotaxis

Exact source: GO:0090022

Members (39):
Lbp, Bst1, Cd74, Rac1, Xcl1, Cxcr2, Il23a, Slit2, Rac2, Perp, C1qbp, Camk1d, Dpp4, C5ar2, Nckap1l, Ccl21b, Ccl21a, Mdk, Mpp1, Dapk2, Thbs4, Myo1f, Ccr7, Dysf, Nod2,
Mospd2, Tirap, Ednra, C3ar1, Il1b, Mcu, Sell, Dnm1l, Ccl19, C5ar1, Edn1, Ripor2, Jam3, Tnfaip6
